# heterotrimeric G-protein binding

Organism: Homo sapiens
Source: Gene Ontology annotations
Aspect: molecular function
Evidence codes: IDA direct assay; IEA electronic annotation

Binding to a heterotrimeric G-protein.

Genes annotated directly (7):
- ADORA1 (adenosine A1 receptor): enables, IEA
- ADRA2A (adrenoceptor alpha 2A): enables, IDA PMID:10948191
- CAV2 (caveolin 2): enables, IDA PMID:8552590
- CETN1 (centrin 1): enables, IEA
- CETN2 (centrin 2): enables, IEA
- DRD1 (dopamine receptor D1): enables, IDA PMID:33571431
- DRD2 (dopamine receptor D2): enables, IDA PMID:33571431

Identifier: GO:0032795
Parent terms: is a protein-containing complex binding
